Organism: Mus musculus
Source: miEAA, GO Annotations indirect mature

microRNAs (10):
- mmu-miR-122-5p
- mmu-miR-124-3p
- mmu-miR-126a-5p
- mmu-miR-199a-3p
- mmu-miR-199b-3p
- mmu-miR-335-3p
- mmu-miR-466d-5p
- mmu-miR-466i-5p
- mmu-miR-466k
- mmu-miR-466l-5p

microRNA set: folic acid binding (GO:0005542)
